Transcription factor: ZNF729 (zinc finger protein 729)
Species: Homo sapiens
Database: ChEA3 tissue library, osteoblast
Content: genes co-expressed with the factor in samples of this tissue

Co-expressed genes (300):
MTND5P7, PAGE3, RP11-817O13.1, TRAV26-2, RP11-677O4.4, SETP1, RAD23BP2, CSNK1A1P3, MT1HL1, RP11-317F20.2, HMGN2P30, CYCSP25, RP11-90K18.1, NHP2P2, RP11-956J14.2, UQCRFS1P2, MRPS33P2, SUCLA2P3, RP11-465I4.3, RP11-666F17.2, RP11-654E17.2, SPZ1, DUX4L46, AKR1B1P6, HMGB3P15,
DSTNP5, RP11-1198D22.1, CTD-2547E10.5, CLIC4P2, RPL34P1, DUTP3, FAM220BP, RP11-248J23.7, VWF, CTD-2583A14.9, RP11-129H15.1, RP11-263F14.3, AC006445.7, GAPDHP62, RP11-259G18.3, SLC25A5P8, RP11-119H12.5, NXT1P1, REC114, TLK2P1, RP11-265D19.6, AC092933.3, MVK, SLC25A5P5, HMGCS1,
MVD, AC002056.3, PKLR, UBE2V2P4, DHCR7, TPPP, CCT8L2, HMGCR, RP13-395E19.2, RP4-566D2.1, B3GNT7, FADS2, TMCC1P1, RP11-340C20.3, IGKV1OR1-1, RP11-60E8.2, PLA2G3, AC007559.1, AC010655.1, CT476828.11, CT476828.22, ENPP7P7, MEMO1P5, RP5-996D20.3, BNIP3P7,
CCL15-CCL14, RP11-501H19.2, GAPDHP57, SNRPCP13, GPR15LG, MTND4LP3, TIMM8BP2, RP11-465K4.4, ELK2BP, RP11-277P12.6, SSU72L1, RP11-113D6.3, CTB-162E12.1, RP11-510M2.4, TSSK1A, TOP1P1, EIF4E2P2, NIPA2P1, RP11-350O14.18, ALX4, RP11-182I10.1, POM121L6P, SREBF2, MTND2P4, RP11-74K11.1,
PIP5K1P1, CTC-457E21.5, RP11-323A7.1, DPPA3, RP11-115D7.3, RP11-63P12.2, DHCR24, BORCS6, S100A11P2, CTSLP6, FNTAP2, PCNAP3, EDAR, RPS12P21, XXBAC-BPGBPG34I8.1, RP11-643G16.4, RP11-434C1.6, H2AZP6, EIF4BP8, RP11-490H24.5, RP11-554D14.2, PSMC1P11, IFITM8P, RP11-366M4.19, RP11-613E4.5,
EEF1DP7, SQLE, RPS2P39, SLC16A13, STX3, SHC2, AP000344.4, EIF5A2P1, RP11-408I18.9, IMPDH1P11, RP11-113A11.3, MTND5P18, DNM1P31, VN1R12P, OC90, PPP1R2P6, RP4-803A2.1, PGAM1P12, RP11-350D23.4, TUBB4BP7, DNM1P28, LTO1P1, OGDHL, TRBV20OR9-2, MTATP6P15,
FASN, LLNLF-173C4.2, RP11-815I9.5, POU4F2, AC012354.8, CTD-2620I22.2, CH507-254M2.5, C6orf58, CFAP144, HIGD1AP17, CYP51A1P2, POM121L2, TMEM244, NPM1P8, SUCNR1, RP11-574M7.2, ADAM21P1, RP11-500M8.6, KRT75, ENO1P4, CICP13, RP3-412A9.15, FAM177A1P1, RP11-300D11.3, FABP3,
ESX1, NPM1P48, C10orf95, AK3P4, MSMO1, VN2R10P, SULT1C3, NEK2P4, AC133551.1, GYG1P2, GDI2P1, LCN9, RPL23AP73, AC136616.1, IMMP1LP3, RPSAP8, PRUNE1P1, TP53TG3F, RPL35P9, MKRN4P, STARD4, RAP1BP3, RP11-19J5.1, LDLR, SCAMP5,
RP11-725G5.3, PCYT2, LBX2, RP11-395G17.1, TRBV9, CCL3P1, CTD-2036J7.1, RPL29P11, DEFA11P, RP11-313J2.1, ST7, PTP4A1P1, LIPG, TAC1, RP11-729L2.2, ENPP7P9, RP11-434C1.4, SLC25A15P5, DNM1P34, PNCK, RP11-445P17.6, FTLP17, AP000721.4, RP11-188I24.1, PIP4P1,
OR7E1P, PGAM4, ALG1L12P, IDI1, KCNK12, DDX11L9, RP11-101P17.15, NUS1P2, ST13P18, C1QTNF5, KRT18P25, PPP1R3A, TNFSF9, RARRES2P1, RPL3P10, DOC2GP, TP53TG3C, RP11-351I24.3, NBPF17P, COMMD7, RFPL4B, MAGEA11, SH2D4B, ABHD17AP6, RP11-690C23.4,
NRL, FDFT1, NPFFR2, SSC4D, ERG, HDGFL1, NAT8, FAM238A, ZDHHC11B, SLC29A2, GPR45, RP11-383J24.2, SLC6A10P, RP11-849F2.10, AC108938.3, SLC2A6, CWH43, CYP3A52P, AC079753.5, RP11-691F15.1, RPL30P5, TMSB10P2, TP53TG3B, SPRR2E, RP13-638C3.6,
MFRP, ZNF890P, RP11-807E13.3, HMGB1P4, TAFA1, MGLL, RP3-393E18.3, ELL2P1, CH17-39B16.5, RP11-740C1.2, KLRC4, RP11-325E5.4, DEFA5, BTF3P5, GDF3, CD207, ZNF860, CSPG4P13, RP11-397E7.4, SPARCL1, SH2D7, SNCA, NPM1P51, AC016629.7, RP11-335F8.2
